Ductus venosus agenesis
Homo sapiens, Human Phenotype Ontology gene annotations

A developmental defect characterized by lack of formation of the ductus venosus (a shunt that allows oxygenated blood in the umbilical vein to bypass the liver in the fetal circulation).

Identifier: HP:0034196
Synonyms: Agenesis of the ductus venosus
Parent terms: is a Abnormal fetal cardiovascular morphology

Genes with this phenotype in their diseases (1):
- CLXN (calaxin): ciliary dyskinesia, primary, 53 (OMIM:620642, 1/3)
